Organism: Caenorhabditis elegans
Source: WormEnrichr library GO Biological Process GeneRIF Predicted zscore
Set type: genes predicted for the term from their co-expression with genes already linked to it

Genes (200):
mex-6, rmh-1, Y59A8B.21, memi-1, gln-5, hrde-1, npp-14, dgtr-1, car-1, usp-4, mrp-7, acs-4, nemp-1, rpn-5, rad-54.L, acs-13, sqv-1, rnp-8, rev-3, perm-1, oma-2, snpc-1.2, mina-1, F54E12.2, puf-6,
uba-1, K11H3.8, rpn-1, W06B4.1, memi-2, egg-1, wago-4, F23D12.2, T21B10.3, mip-2, B0432.8, F31F6.3, F26G1.1, D1044.6, R06C7.2, glh-2, hop-1, gfat-1, R119.1, T21B10.4, bath-40, Y57A10A.31, dab-1, maph-1.2, ptr-2,
szy-4, zipt-7.1, zyg-11, ced-3, meg-1, ptc-1, K11H3.4, ubxn-6, msh-6, cpar-1, F31F6.2, samp-1, such-1, cyp-31A2, nos-1, T09F3.2, oops-1, klc-1, ZK616.5, T07C4.3, cye-1, usip-1, puf-7, cec-10, cdc-48.1,
cey-2, ima-2, mex-1, rme-2, parp-1, mip-1, T01C3.3, cpg-2, puf-11, puf-5, T19B4.5, zif-1, deps-1, nos-3, apx-1, wee-1.3, ani-2, cyld-1, egg-4, cey-3, rga-3, R04D3.3, mex-5, plk-3, cpb-3,
gla-3, cbd-1, sep-1, pgap-1, elli-1, marc-3, Y43E12A.3, cgh-1, wrn-1, F31F6.1, kin-4, dna-2, ntl-2.2, gfat-2, hrpk-1, T24D1.3, mrp-4, C01F1.6, C06A1.4, ent-5, Y41D4B.4, gld-4, acly-2, ife-3, F33E11.2,
zwl-1, gld-3, abi-1, K09E3.7, xpf-1, R07B7.2, pup-2, sumv-1, sun-1, H05L14.2, K12D12.5, chl-1, mre-11, C50E3.5, chs-1, wago-1, F43D2.2, xnd-1, F55A11.7, F56C9.6, rcor-1, memi-3, rskn-1, puf-8, rml-1,
hpo-40, nefr-1, C14B1.7, rpn-2, larp-5, plk-2, F02E8.4, inx-22, eif-2A, glp-1, sqv-5, egg-2, H04D03.2, aka-1, wdr-5.3, Y65A5A.2, F45F2.10, gyg-2, gtbp-1, gex-5, Y56A3A.16, puf-10, kca-1, lotr-1, ufd-3,
cdc-25.1, inpp-4B, daz-1, tcc-1, puf-3, par-3, npp-9, cpg-1, F19B10.5, pod-1, dagl-2, T13F2.6, spn-4, egg-3, T12C9.7, C27C12.3, pygl-1, tbc-2, orc-1, hxk-1, prg-1, egg-6, gldi-5, C27D9.1, gld-1

Gene list: RNA polyadenylation (GO:0043631)
